motile cilium
Danio rerio, Gene Ontology annotations

A cilium which may have a variable arrangement of axonemal microtubules and also contains molecular motors. It may beat with a whip-like pattern that promotes cell motility or transport of fluids and other cells across a cell surface, such as on epithelial cells that line the lumenal ducts of various tissues; or they may display a distinct twirling motion that directs fluid flow asymmetrically across the cellular surface to affect asymmetric body plan organization. Motile cilia can be found in single as well as multiple copies per cell.

Identifier: GO:0031514
Synonyms: motile cilia
Parent terms: is a cilium
Child terms with annotated genes: 9+2 motile cilium (34)
Aspect: cellular component
Evidence codes: IBA biological aspect of ancestor; IC inferred by curator; IDA direct assay; IEA electronic annotation; ISS sequence or structural similarity

Genes annotated directly (15):
- odad3 (outer dynein arm docking complex subunit 3): located in, IDA PMID:24067530
- cfap206 (cilia and flagella associated protein 206): located in, IDA PMID:25139857
- cfap20dc (CFAP20 domain containing): located in, IDA PMID:25139857
- ropn1l (rhophilin associated tail protein 1-like): is active in, IBA | located in, IEA
- dnai4 (dynein axonemal intermediate chain 4): located in, ISS
- cfap161 (cilia and flagella associated protein 161): is active in, IBA | located in, IDA PMID:25139857
- spa17 (sperm autoantigenic protein 17): located in, IDA PMID:25139857
- zbbx (zinc finger, B-box domain containing): located in, IDA PMID:25139857
- rsph9 (radial spoke head component 9): located in, IC PMID:19200523; ISS
- ces3 (carboxylesterase 3): located in, IDA PMID:25139857
- drc9 (dynein regulatory complex subunit 9): located in, IDA PMID:25139857; IEA
- ift70 (intraflagellar transport 70): located in, IDA PMID:17761526
- si:dkey-26i13.8 (si:dkey-26i13.8): located in, IDA PMID:25139857
- scg5 (secretogranin V): located in, IDA PMID:25139857
- drc7 (dynein regulatory complex subunit 7): is active in, IBA | located in, IEA

Genes annotated directly: is active in, IBA (6):
bbs2, arl13b, tsga10, cep20, ift46, iqub

Genes annotated directly: located in, IEA (23):
- ccdc181 (coiled-coil domain containing 181)
- cfap36 (cilia and flagella associated protein 36)
- cfap45 (cilia and flagella associated protein 45)
- cibar1 (CBY1 interacting BAR domain containing 1)
- cimap1b (ciliary microtubule associated protein 1B)
- clxn (calaxin)
- dnah1 (dynein, axonemal, heavy chain 1)
- dnah12 (dynein, axonemal, heavy chain 12)
- dnah2 (dynein, axonemal, heavy chain 2)
- dnah3 (dynein axonemal heavy chain 3)
- dnah6 (dynein, axonemal, heavy chain 6)
- dnah7 (dynein, axonemal, heavy chain 7)
- drc2 (dynein regulatory complex subunit 2)
- drc4 (dynein regulatory complex subunit 4)
- morn5 (MORN repeat containing 5)
- odf2a (outer dense fiber of sperm tails 2a)
- odf2b (outer dense fiber of sperm tails 2b)
- rsph1 (radial spoke head component 1)
- rsph10b (radial spoke head 10 homolog B)
- si:dkey-233k19.3 (si:dkey-233k19.3)
- stard10 (StAR related lipid transfer domain containing 10)
- stard15 (StAR-related lipid transfer (START) domain containing 15)
- wdr19 (WD repeat domain 19)

Further genes annotated to more specific terms (21):
- abhd2a (abhydrolase domain containing 2, acylglycerol lipase a)
- abhd2b (abhydrolase domain containing 2, acylglycerol lipase b)
- adgb (androglobin)
- cfap20 (cilia and flagella associated protein 20)
- cfap221 (cilia and flagella associated protein 221)
- cfap61 (cilia and flagella associated protein 61)
- cfap65 (cilia and flagella associated protein 65)
- dnah10 (dynein axonemal heavy chain 10)
- dnah5 (dynein, axonemal, heavy chain 5)
- dnah5l (dynein, axonemal, heavy chain 5 like)
- dnah9 (dynein, axonemal, heavy chain 9)
- dnah9l (dynein, axonemal, heavy polypeptide 9 like)
- lrrc23 (leucine rich repeat containing 23)
- ptchd3a (patched domain containing 3a)
- ptchd3b (patched domain containing 3b)
- ptchd3l (patched domain containing 3-like)
- tacr2 (tachykinin receptor 2)
- tekt3 (tektin 3)
- tekt4 (tektin 4)
- ttc29 (tetratricopeptide repeat domain 29)
- ttll3 (tubulin tyrosine ligase-like family, member 3)
